# PMC3229113-gmb-34-1-587-suppl1.pdf-10-KSR2 1 KSR2

Organism: Homo sapiens
Source: Enrichr library Rummagene kinases
Set type: gene sets mined from supplementary tables of open-access papers
Resource: https://rummagene.com/

Genes (18):
- ACVR1 (activin A receptor type 1)
- ACVR1B (activin A receptor type 1B)
- ACVR1C (activin A receptor type 1C)
- ACVR2A (activin A receptor type 2A)
- ACVR2B (activin A receptor type 2B)
- ACVRL1 (activin A receptor like type 1)
- BMPR1A (bone morphogenetic protein receptor type 1A)
- BMPR1B (bone morphogenetic protein receptor type 1B)
- BMPR2 (bone morphogenetic protein receptor type 2)
- ILK (integrin linked kinase)
- MLKL (mixed lineage kinase domain like pseudokinase)
- RAF1 (Raf-1 proto-oncogene, serine/threonine kinase)
- RIPK1 (receptor interacting serine/threonine kinase 1)
- RIPK2 (receptor interacting serine/threonine kinase 2)
- RIPK3 (receptor interacting serine/threonine kinase 3)
- RIPK4 (receptor interacting serine/threonine kinase 4)
- TGFBR1 (transforming growth factor beta receptor 1)
- TGFBR2 (transforming growth factor beta receptor 2)

Study: PMC3229113
